Organism: Rattus norvegicus
Source: Rat Genome Database, Mammalian Phenotype annotations

Genes whose perturbation gives this phenotype (2):
- Lepr (leptin receptor): PMID:30278832; PMID:28746409
- Trpc6 (transient receptor potential cation channel, subfamily C, member 6): PMID:29923767

Phenotype: increased urine microalbumin level
greater than the normal amount of microalbumin in the urine
Identifier: MP:0002959
Synonyms: increased microalbumin excretion; microalbuminuria
Parent terms: is a increased urine protein level
